Organism: Rattus norvegicus
Source: Alliance of Genome Resources disease annotations
Evidence codes: IEA electronic annotation

Associated genes (1):
- Aimp2 (aminoacyl tRNA synthetase complex-interacting multifunctional protein 2): implicated via orthology, IEA based on AIMP2 (Hsa)

Disease: hypomyelinating leukodystrophy 17
A hypomyelinating leukodystrophy characterized by onset in early infancy of microcephaly and lack of overall development that has material basis in homozygous mutation in the AIMP2 gene on chromosome 7p22.
Identifier: DOID:0070404
Synonyms: HLD17
Parent terms: is a autosomal recessive disease; is a hypomyelinating leukodystrophy
